Organism: Mus musculus
Source: miEAA, GO Annotations indirect mature

microRNAs (8):
mmu-miR-124-3p, mmu-miR-669m-3p, mmu-miR-34a-5p, mmu-miR-664-3p, mmu-miR-467f, mmu-miR-466f-3p, mmu-miR-302c-3p, mmu-miR-301b-3p

microRNA set: lateral element (GO:0000800)
